TCF7L2 (transcription factor 7 like 2)
Homo sapiens, ChEA3 tissue library, heart

Content: genes co-expressed with the factor in samples of this tissue

Co-expressed genes (300):
HMGXB4, BTF3L4, AHCYL1, USP42, TMEM87A, SGPL1, FBXW8, NIFK, NOL4L, TMEM18, TMEM254, SLC25A17, UBE2V1, DDX19B, MYCBP, AUTS2, SPRING1, PTP4A1, UBE2R2, RNF214, EMC3-AS1, TET3, SKP2, CSNK2A2, RAN,
YWHAE, PSPC1, UMPS, EP400, PABPC1, ISL1, TAC3, YTHDF1, TPGS2, POLD3, BICD1, BACH2, FARP1, CTC-359D24.3, GRHL2, ANP32B, TULP3, ISG20L2, SENP1, TLK2, ZC4H2, FAM222B, ASH2L, NVL, RIOK1,
UTP3, XKR5, TCERG1, HJURP, NUP37, ZFHX2, SPIN4, PA2G4, HUNK, HIC2, SRP72, ZNF280B, SRRM1, CDK4, GLI2, DPY30, ALDH7A1, DUSP12, MPHOSPH10, LSM14A, DGUOK, NRP2, FOLR1, PRR11, DCLRE1B,
ZNF134, UGT3A1, LYPD6, RTF1, HNRNPUL1, COPS7B, SNX5, CCDC34, FAM149B1, WIPF2, RCN2, PNN, KIF24, FERMT1, AFF2, SIN3A, ZNF689, NCBP3, SGO1, PRKX, TUBGCP4, TMEM98, DDX52, SAP130, ZSWIM6,
MED28, RAD51AP1, NCOA6, RPL15, OCLN, CCDC174, RIMS2, SRSF12, NUP214, GID8, R3HDM1, ERG28, NUTF2, DCTN5, ZBED4, PRDM6, CTH, ZNF571, SRC, HNRNPD, GATA3, MIS18A, DROSHA, CCDC59, PRDM1,
SHTN1, ZNF391, WWC1, ACRV1, PRKD1, RBM47, DDX18, TDP1, BCORL1, ITFG2, FBXO17, MYCL, KNOP1, WBP11, GLI3, SERINC5, ANKRD11, AADAT, DLG5, TMEM97, MARVELD2, RAD51, MIS12, TPM3P9, NUCLEOLINP1,
KAZN, CREB3L2, RPL6, RAE1, LRRN1, POLR3D, MAGOHB, GINS2, SCAF4, ARHGAP32, MYO6, TBP, RRM2, PSTK, SMC3, LYPD6B, BRAP, OLA1, PSTPIP2, NUP50, CSPP1, SYT10, NUCLEOLIN, TMBIM6, CSTF3,
ALG8, SMARCC1, METAP2, SMARCA4, HACD3, SSBP3, SF3B2, CNNM2, ZNF281, CTCF, ST13, NCAPH, SNX24, FIP1L1, CASK, ZNF532, TTLL4, CISD2, ATXN7L3B, CPAP, SIMC1, NUDCD2, RMP64, FIRRM, CTNND1,
RAD54L2, POM121C, RP11-603J24.9, WFDC2, H2AZ1, DNMBP, ATP6V0A2, RHNO1, BRPF3, NEO1, ZWILCH, B4GALT4, RUBCNL, ZNF695, RAB8A, SPDL1, ZCCHC7, JADE3, TOX3, PRKAB1, CRISPLD1, AJUBA, CSNK2A1, CDC6, UTP4,
SMC1A, CASP2, HMGA2, PPP1R10, ZNF93, DRC11, RPS15A, SRSF7, DGCR8, PAICS, BMP4, EZH2, SYNRG, TENM3, MND1, ZKSCAN2, LEF1, DIAPH3, STIM2, TDRP, NOL7, CDYL, OFD1, EXOSC3, APTX,
MED1, NOS1AP, C1orf52, USP14, ZNF608, RAMAC, SASS6, ZMYND8, SMAGP, EIF2AK1, UPF3A, ZBTB39, SLC35B4, ARF3, BAZ1B, RFC5, PTPN9, CBX1, NPM1, CHAMP1, ERP29, FAM89A, TIAM2, PAQR8, RPS10,
ZCCHC9, ZBED3, IWS1, RPS3AP34, CIT, C12orf43, EXOSC10, TUBA1B, SLBP, AGBL5, CDC123, SUMO2, PRPF38A, DRC2, CGN, DNAJC2, TMEM39A, TTF2, RPL22, ELOVL4, FLRT3, KIF4A, NGDN, USP27X, KRT18
